Organism: Homo sapiens
Source: DGIdb

Targets (16):
- GABRA1 (gamma-aminobutyric acid type A receptor subunit alpha1): positive modulator; ChEMBL
- GABRA2 (gamma-aminobutyric acid type A receptor subunit alpha2): positive modulator; ChEMBL
- GABRA3 (gamma-aminobutyric acid type A receptor subunit alpha3): positive modulator; ChEMBL
- GABRA4 (gamma-aminobutyric acid type A receptor subunit alpha4): positive modulator; ChEMBL
- GABRA5 (gamma-aminobutyric acid type A receptor subunit alpha5): positive modulator; ChEMBL
- GABRA6 (gamma-aminobutyric acid type A receptor subunit alpha6): positive modulator; ChEMBL
- GABRB1 (gamma-aminobutyric acid type A receptor subunit beta1): positive modulator; ChEMBL
- GABRB2 (gamma-aminobutyric acid type A receptor subunit beta2): positive modulator; ChEMBL
- GABRB3 (gamma-aminobutyric acid type A receptor subunit beta3): positive modulator; ChEMBL
- GABRD (gamma-aminobutyric acid type A receptor subunit delta): positive modulator; ChEMBL
- GABRE (gamma-aminobutyric acid type A receptor subunit epsilon): positive modulator; ChEMBL
- GABRG1 (gamma-aminobutyric acid type A receptor subunit gamma1): positive modulator; ChEMBL
- GABRG2 (gamma-aminobutyric acid type A receptor subunit gamma2): positive modulator; ChEMBL
- GABRG3 (gamma-aminobutyric acid type A receptor subunit gamma3): positive modulator; ChEMBL
- GABRP (gamma-aminobutyric acid type A receptor subunit pi): positive modulator; ChEMBL
- GABRQ (gamma-aminobutyric acid type A receptor subunit theta): positive modulator; ChEMBL

Compound: METHAQUALONE
